GO term: apicolateral plasma membrane
Species: Drosophila melanogaster
Database: Gene Ontology annotations
Description: The apical end of the lateral plasma membrane of epithelial cells.
Identifier: GO:0016327
Synonyms: apical lateral plasma membrane
Parent terms: is a plasma membrane region
Aspect: cellular component
Evidence codes: EXP inferred from experiment; IDA direct assay; IEA electronic annotation; IPI physical interaction; TAS traceable author statement

Genes annotated directly (28):
- aPKC (atypical protein kinase C): located in, EXP PMID:10995441; EXP PMID:11734648; IDA PMID:15302858; EXP PMID:18614576; 3 more
- bou (boudin): located in, EXP PMID:28977027; IEA
- crb (crumbs): located in, IDA PMID:11740560; IPI with sdt PMID:11740560; IDA PMID:15302858
- dachs (dachs): located in, IDA PMID:27746048
- dlg1 (discs large 1): located in, IDA PMID:10884224
- Dlish (Dachs ligand with SH3s): located in, IDA PMID:27746048
- dome (domeless): located in, IEA
- ds (dachsous): located in, IDA PMID:27746048; IEA
- ex (expanded): located in, IDA PMID:18077345; IDA PMID:19733165
- ft (fat): located in, IDA PMID:27746048; IEA
- hoka (hoka): located in, IDA PMID:33589496
- Inx2 (Innexin 2): located in, IDA PMID:19038051; IEA
- Inx3 (Innexin 3): located in, IEA
- kst (karst): located in, TAS PMID:11700298
- l(2)gd1 (lethal (2) giant discs 1): located in, EXP PMID:17084357; EXP PMID:17084358; IEA
- l(2)gl (lethal (2) giant larvae): located in, IDA PMID:10884224
- Magi (magi): located in, IDA PMID:27074039
- Mcr (Macroglobulin complement-related): located in, IDA PMID:24496625
- mesh (mesh): located in, EXP PMID:26848177; IDA PMID:33589496; IEA
- Patj (patj): located in, IDA PMID:15302858
- PDZ-GEF (PDZ domain-containing guanine nucleotide exchange factor): located in, IDA PMID:17846121
- PGRP-LC (Peptidoglycan recognition protein LC): located in, IDA PMID:22772451
- PRL-1 (PRL-1 phosphatase): located in, EXP PMID:23577193; IEA
- scrib (scribble): located in, IDA PMID:10884224; IEA
- sdt (stardust): located in, IDA PMID:11740560
- Ssk (Snakeskin): located in, EXP PMID:22328496; EXP PMID:22854041; EXP PMID:26848177; IDA PMID:33589496; 1 more
- Tsf2 (Transferrin 2): located in, EXP PMID:20935638; IEA
- Tsp2A (Tetraspanin 2A): located in, IDA PMID:26848177; IDA PMID:33589496; IEA
